athp-1 (PHD-type domain-containing protein) (part 5 of 6)
Caenorhabditis elegans, TF2DNA, genes with a predicted binding site upstream

Predicted targets, continued:
slcr-46.1, slcr-46.2, slcr-46.3, sld-2, sld-5, slfl-3, slfl-4, slfl-5, sli-1, slmp-1, slr-2, slrp-1, sluh-7, slx-1, sly-1, sma-1, sma-10, sma-3, sma-4, sma-5, sma-6, smap-1, smc-3, smc-4, smc-5,
smc-6, smcl-1, smcr-8, smex-1, smex-2, smf-1, smf-2, smf-3, smg-1, smg-2, smg-3, smg-4, smg-5, smg-6, smg-7, smg-8, smg-9, smgl-1, smgl-2, smi-1, smim-14, smk-1, smn-1, smo-1, smoc-1,
smp-1, smp-2, smrc-1, smrd-1, smrn-1, sms-2, sms-3, sms-5, smu-1, smu-2, smut-1, smvt-1, smz-1, smz-2, sna-1, sna-2, sna-3, snap-1, snap-29, snb-5, snb-6, snb-7, snet-1, snf-1, snf-10,
snf-11, snf-12, snf-2, snf-5, snf-6, snf-7, snf-8, snf-9, snfc-5, sng-1, snn-1, snpc-1.1, snpc-1.2, snpc-1.3, snpc-1.4, snpc-3.1, snpc-3.2, snpc-3.3, snpc-3.4, snpc-4, snr-1, snr-3, snr-4, snr-5, snr-6,
snr-7, snrp-200, snrp-27, snrp-3, snrp-40.1, snrp-40.2, snt-1, snt-2, snt-4, snt-6, snu-13, snu-23, snu-66, snx-1, snx-13, snx-14, snx-17, snx-27, snx-3, snx-6, soap-1, soc-1, soc-2, sod-1, sod-2,
sod-5, sodh-2, soem-1, sol-1, sol-2, somi-1, sop-2, sop-3, sor-1, sor-3, sorb-1, sorf-1, sorf-2, sos-1, sosi-1, sox-2, sox-3, spas-1, spat-1, spat-2, spc-1, spc-2, spch-1, spch-2, spch-3,
spcs-1, spcs-2, spcs-3, spd-1, spd-2, spd-3, spd-5, spdl-1, spds-1, spe-10, spe-11, spe-12, spe-15, spe-17, spe-18, spe-19, spe-27, spe-29, spe-36, spe-38, spe-39, spe-4, spe-40, spe-41, spe-42,
spe-43, spe-44, spe-45, spe-46, spe-47, spe-48, spe-49, spe-5, spe-51, spe-54, spe-55, spe-57, spe-58, spe-6, spe-8, spe-9, spex-1, spex-2, spex-3, spg-7, spgt-1, sph-1, sphk-1, sphr-1, spi-1,
spi-3, spi-4, spia-1, spig-1, spig-10, spig-11, spig-12, spig-13, spig-15, spig-16, spig-17, spig-18, spig-20, spig-4, spig-5, spig-6, spig-7, spig-9, spin-1, spin-3, spin-4, spl-1, spn-4, spo-11, spon-1,
spot-1, spp-1, spp-10, spp-11, spp-12, spp-13, spp-14, spp-15, spp-18, spp-19, spp-2, spp-20, spp-21, spp-22, spp-23, spp-24, spp-25, spp-29, spp-3, spp-31, spp-4, spp-5, spp-6, spp-7, spp-8,
spp-9, spr-1, spr-2, spr-3, spr-4, sprp-4, sprr-1, sprr-2, spsb-1, spsb-2, spsp-1, spt-16, spt-4, spt-5, sptf-1, sptl-1, sptl-2, sptl-3, spv-1, sqd-1, sql-1, sqr-1, sqrd-1, sqst-1, sqst-4,
sqt-1, sqt-2, sqt-3, sqv-1, sqv-2, sqv-3, sqv-4, sqv-5, sqv-6, sqv-7, sqv-8, sra-1, sra-10, sra-11, sra-12, sra-13, sra-14, sra-17, sra-18, sra-2, sra-20, sra-21, sra-22, sra-23, sra-25,
sra-26, sra-27, sra-28, sra-3, sra-30, sra-31, sra-32, sra-33, sra-34, sra-35, sra-36, sra-38, sra-39, sra-4, sra-6, sra-7, sra-8, sra-9, srab-1, srab-10, srab-12, srab-13, srab-14, srab-16, srab-17,
srab-18, srab-2, srab-20, srab-21, srab-22, srab-23, srab-24, srab-25, srab-26, srab-3, srab-4, srab-6, srab-7, srab-8, srap-1, srb-1, srb-13, srb-15, srb-16, srb-17, srb-18, srb-19, srb-2, srb-3, srb-5,
srb-6, srb-7, srb-8, srb-9, srbc-1, srbc-10, srbc-11, srbc-12, srbc-13, srbc-14, srbc-15, srbc-16, srbc-17, srbc-18, srbc-19, srbc-2, srbc-21, srbc-22, srbc-23, srbc-24, srbc-25, srbc-26, srbc-27, srbc-29, srbc-3,
srbc-30, srbc-31, srbc-32, srbc-33, srbc-34, srbc-36, srbc-37, srbc-38, srbc-39, srbc-40, srbc-41, srbc-42, srbc-43, srbc-44, srbc-45, srbc-48, srbc-49, srbc-5, srbc-50, srbc-54, srbc-55, srbc-56, srbc-57, srbc-58, srbc-59,
srbc-6, srbc-61, srbc-62, srbc-63, srbc-64, srbc-66, srbc-67, srbc-68, srbc-7, srbc-70, srbc-71, srbc-75, srbc-76, srbc-79, srbc-8, srbc-82, srbc-83, srbc-9, src-1, src-2, srd-1, srd-10, srd-12, srd-13, srd-15,
srd-16, srd-17, srd-18, srd-19, srd-2, srd-20, srd-23, srd-25, srd-27, srd-28, srd-29, srd-3, srd-31, srd-32, srd-33, srd-34, srd-36, srd-38, srd-39, srd-4, srd-40, srd-41, srd-42, srd-43, srd-44,
srd-45, srd-46, srd-47, srd-48, srd-49, srd-5, srd-50, srd-51, srd-53, srd-54, srd-55, srd-56, srd-58, srd-59, srd-61, srd-63, srd-64, srd-65, srd-66, srd-67, srd-7, srd-70, srd-71, srd-72, srd-74,
srd-75, srd-8, srdf-2.1, srdf-3, srdh-1, sre-1, sre-11, sre-13, sre-14, sre-15, sre-16, sre-19, sre-2, sre-20, sre-21, sre-22, sre-23, sre-26, sre-27, sre-28, sre-29, sre-3, sre-30, sre-32, sre-33,
sre-34, sre-35, sre-36, sre-37, sre-38, sre-39, sre-4, sre-40, sre-41, sre-42, sre-43, sre-44, sre-45, sre-46, sre-47, sre-48, sre-49, sre-5, sre-50, sre-51, sre-52, sre-54, sre-55, sre-56, sre-6,
sre-7, sre-8, sre-9, srf-2, srf-3, srfb-1, srg-1, srg-10, srg-11, srg-13, srg-14, srg-16, srg-17, srg-2, srg-21, srg-22, srg-24, srg-25, srg-26, srg-27, srg-3, srg-30, srg-31, srg-32, srg-33,
srg-36, srg-37, srg-38, srg-39, srg-40, srg-42, srg-44, srg-45, srg-46, srg-47, srg-48, srg-50, srg-53, srg-54, srg-55, srg-58, srg-59, srg-60, srg-61, srg-62, srg-64, srg-65, srg-66, srg-67, srg-69,
srg-8, srg-9, srgp-1, srh-1, srh-10, srh-100, srh-102, srh-104, srh-105, srh-109, srh-111, srh-112, srh-113, srh-115, srh-116, srh-119, srh-120, srh-122, srh-123, srh-125, srh-127, srh-128, srh-129, srh-130, srh-131,
srh-132, srh-133, srh-135, srh-136, srh-137, srh-138, srh-139, srh-140, srh-141, srh-142, srh-145, srh-147, srh-148, srh-149, srh-15, srh-154, srh-159, srh-16, srh-165, srh-166, srh-167, srh-169, srh-17, srh-170, srh-171,
srh-172, srh-173, srh-174, srh-177, srh-178, srh-179, srh-18, srh-180, srh-181, srh-183, srh-184, srh-186, srh-187, srh-19, srh-190, srh-192, srh-193, srh-194, srh-195, srh-199, srh-2, srh-200, srh-201, srh-203, srh-204,
srh-207, srh-208, srh-209, srh-21, srh-210, srh-211, srh-212, srh-213, srh-214, srh-215, srh-216, srh-218, srh-219, srh-22, srh-222, srh-223, srh-228, srh-229, srh-23, srh-231, srh-233, srh-234, srh-235, srh-237, srh-239,
srh-24, srh-240, srh-241, srh-243, srh-244, srh-245, srh-246, srh-247, srh-248, srh-25, srh-250, srh-251, srh-252, srh-257, srh-258, srh-264, srh-265, srh-266, srh-268, srh-269, srh-27, srh-270, srh-271, srh-272, srh-274,
srh-275, srh-276, srh-277, srh-278, srh-28, srh-281, srh-282, srh-283, srh-286, srh-287, srh-289, srh-290, srh-293, srh-295, srh-296, srh-297, srh-298, srh-3, srh-30, srh-300, srh-301, srh-303, srh-304, srh-305, srh-308,
srh-31, srh-32, srh-33, srh-34, srh-35, srh-36, srh-37, srh-38, srh-39, srh-4, srh-41, srh-42, srh-44, srh-45, srh-46, srh-47, srh-48, srh-49, srh-5, srh-50, srh-51, srh-55, srh-56, srh-57, srh-59,
srh-60, srh-61, srh-63, srh-67, srh-68, srh-69, srh-7, srh-70, srh-71, srh-72, srh-73, srh-74, srh-75, srh-76, srh-77, srh-78, srh-79, srh-8, srh-80, srh-82, srh-83, srh-87, srh-88, srh-89, srh-92,
srh-95, srh-97, srh-98, srh-99, sri-1, sri-11, sri-12, sri-13, sri-14, sri-15, sri-16, sri-17, sri-18, sri-19, sri-2, sri-20, sri-21, sri-24, sri-25, sri-27, sri-29, sri-30, sri-32, sri-33, sri-34,
sri-37, sri-40, sri-42, sri-43, sri-45, sri-46, sri-47, sri-48, sri-5, sri-50, sri-51, sri-53, sri-54, sri-57, sri-6, sri-65, sri-67, sri-69, sri-7, sri-70, sri-71, sri-73, sri-74, sri-77, sri-78,
sri-9, srj-1, srj-10, srj-11, srj-13, srj-14, srj-15, srj-16, srj-19, srj-20, srj-22, srj-23, srj-24, srj-25, srj-26, srj-27, srj-29, srj-32, srj-33, srj-37, srj-38, srj-39, srj-4, srj-40, srj-44,
srj-45, srj-49, srj-5, srj-50, srj-53, srj-54, srj-55, srj-57, srj-6, srj-7, srj-8, srj-9, srlf-10, srlf-11, srlf-12, srlf-13, srlf-14, srlf-15, srlf-16, srlf-18, srlf-19, srlf-2, srlf-24, srlf-26, srlf-27,
srlf-28, srlf-30, srlf-32, srlf-33, srlf-34, srlf-35, srlf-36, srlf-37, srlf-4, srlf-5, srlf-6, srlf-7, srlf-9, srm-1, srm-2, srm-3, srm-4, srm-5, srn-1, sro-1, srp-1, srp-2, srp-3, srp-5, srp-6,
srp-7, srpa-68, srr-1, srr-10, srr-2, srr-3, srr-4, srr-6, srr-7, srr-8, srr-9, srrt-1, srsx-1, srsx-10, srsx-11, srsx-12, srsx-13, srsx-14, srsx-15, srsx-16, srsx-17, srsx-18, srsx-19, srsx-2, srsx-21,
srsx-22, srsx-24, srsx-25, srsx-26, srsx-28, srsx-29, srsx-30, srsx-31, srsx-32, srsx-33, srsx-34, srsx-36, srsx-38, srsx-39, srsx-40, srsx-6, srsx-7, srsx-8, srsx-9, srsy-1, srsy-2, srt-11, srt-12, srt-13, srt-14,
srt-15, srt-16, srt-17, srt-18, srt-20, srt-22, srt-23, srt-24, srt-25, srt-26, srt-28, srt-29, srt-31, srt-32, srt-33, srt-34, srt-35, srt-36, srt-37, srt-38, srt-39, srt-4, srt-40, srt-41, srt-42,
srt-43, srt-44, srt-47, srt-48, srt-49, srt-5, srt-52, srt-53, srt-54, srt-55, srt-56, srt-59, srt-6, srt-62, srt-63, srt-64, srt-65, srt-67, srt-68, srt-7, srt-70, srt-71, srt-73, srt-74, srt-8,
srt-9, srtx-1, sru-1, sru-11, sru-12, sru-13, sru-15, sru-16, sru-17, sru-18, sru-19, sru-2, sru-20, sru-21, sru-23, sru-24, sru-26, sru-27, sru-28, sru-29, sru-3, sru-30, sru-31, sru-33, sru-35,
sru-36, sru-37, sru-38, sru-39, sru-4, sru-40, sru-42, sru-44, sru-45, sru-47, sru-48, sru-6, sru-7, sru-9, srv-1, srv-10, srv-11, srv-12, srv-13, srv-15, srv-16, srv-17, srv-19, srv-2, srv-21,
srv-22, srv-24, srv-25, srv-26, srv-27, srv-29, srv-3, srv-30, srv-32, srv-34, srv-4, srv-5, srv-6, srv-7, srv-9, srw-1, srw-10, srw-100, srw-101, srw-102, srw-103, srw-108, srw-109, srw-11, srw-111,
srw-112, srw-113, srw-115, srw-117, srw-118, srw-119, srw-12, srw-120, srw-121, srw-122, srw-123, srw-124, srw-127, srw-129, srw-13, srw-130, srw-132, srw-133, srw-134, srw-137, srw-138, srw-14, srw-140, srw-141, srw-142,
srw-144, srw-15, srw-16, srw-17, srw-2, srw-20, srw-21, srw-22, srw-23, srw-24, srw-26, srw-29, srw-3, srw-30, srw-31, srw-32, srw-34, srw-35, srw-38, srw-39, srw-4, srw-40, srw-41, srw-42, srw-43,
srw-44, srw-47, srw-48, srw-53, srw-54, srw-55, srw-56, srw-57, srw-58, srw-6, srw-60, srw-61, srw-62, srw-63, srw-66, srw-67, srw-68, srw-69, srw-7, srw-71, srw-72, srw-73, srw-75, srw-76, srw-77,
srw-79, srw-8, srw-82, srw-83, srw-84, srw-85, srw-86, srw-87, srw-88, srw-89, srw-9, srw-90, srw-91, srw-94, srw-95, srw-96, srw-97, srw-98, srx-10, srx-101, srx-102, srx-105, srx-108, srx-110, srx-111,
srx-112, srx-113, srx-115, srx-116, srx-117, srx-118, srx-119, srx-12, srx-120, srx-121, srx-122, srx-125, srx-128, srx-129, srx-13, srx-130, srx-131, srx-133, srx-134, srx-135, srx-136, srx-137, srx-16, srx-17, srx-18,
srx-2, srx-20, srx-21, srx-23, srx-24, srx-28, srx-29, srx-3, srx-31, srx-32, srx-33, srx-34, srx-35, srx-36, srx-38, srx-39, srx-4, srx-41, srx-42, srx-45, srx-46, srx-47, srx-48, srx-5, srx-53,
srx-54, srx-56, srx-58, srx-59, srx-6, srx-60, srx-62, srx-63, srx-64, srx-65, srx-66, srx-67, srx-68, srx-7, srx-73, srx-74, srx-76, srx-77, srx-78, srx-8, srx-80, srx-82, srx-84, srx-85, srx-86,
srx-87, srx-88, srx-89, srx-9, srx-90, srx-92, srx-93, srx-95, srx-96, srx-97, srx-98, srxa-10, srxa-12, srxa-13, srxa-14, srxa-15, srxa-16, srxa-18, srxa-19, srxa-2, srxa-4, srxa-5, srxa-6, srxa-7, srxa-8,
srxa-9, srz-1, srz-10, srz-100, srz-101, srz-102, srz-103, srz-104, srz-105, srz-11, srz-12, srz-13, srz-14, srz-15, srz-16, srz-18, srz-19, srz-20, srz-24, srz-25, srz-28, srz-29, srz-3, srz-31, srz-32,
srz-37, srz-38, srz-4, srz-42, srz-43, srz-44, srz-47, srz-48, srz-53, srz-56, srz-6, srz-60, srz-61, srz-62, srz-63, srz-64, srz-67, srz-72, srz-74, srz-75, srz-76, srz-78, srz-79, srz-8, srz-82,
srz-83, srz-85, srz-9, srz-90, srz-91, srz-94, srz-95, srz-97, srz-99, ssb-1, sshk-1, ssna-1, ssp-10, ssp-11, ssp-16, ssp-19, ssp-28, ssp-31, ssp-32, ssp-33, ssp-34, ssp-35, ssp-36, ssp-37, ssp-9,
ssq-1, ssq-2, sss-1, sssh-1, sst-20, ssu-1, ssu-2, ssup-72, sta-1, sta-2, stam-1, stau-1, stc-1, stdh-1, stdh-2, stg-1, sth-1, sti-1, stim-1, stip-1, stl-1, stn-2, sto-1, sto-2, sto-5,
sto-6, str-1, str-10, str-101, str-102, str-106, str-108, str-109, str-111, str-112, str-114, str-115, str-116, str-118, str-119, str-122, str-123, str-124, str-125, str-129, str-13, str-130, str-131, str-135, str-136,
str-138, str-139, str-14, str-140, str-141, str-143, str-144, str-146, str-148, str-15, str-151, str-153, str-155, str-156, str-158, str-159, str-16, str-160, str-161, str-162, str-163, str-164, str-165, str-166, str-169,
str-170, str-171, str-172, str-173, str-174, str-175, str-177, str-178, str-18, str-180, str-181, str-182, str-183, str-185, str-187, str-188, str-19, str-190, str-193, str-196, str-198, str-199, str-2, str-20, str-200,
str-204, str-205, str-206, str-207, str-208, str-209, str-211, str-214, str-217, str-221, str-222, str-223, str-224, str-225, str-226, str-227, str-228, str-229, str-23, str-230, str-232, str-233, str-236, str-240, str-243,
str-244, str-245, str-246, str-247, str-248, str-25, str-250, str-252, str-253, str-254, str-255, str-256, str-257, str-258, str-262, str-263, str-264, str-265, str-27, str-28, str-3, str-31, str-32, str-33, str-37,
str-38, str-39, str-4, str-40, str-41, str-43, str-45, str-46, str-47, str-48, str-56, str-57, str-6, str-61, str-63, str-64, str-66, str-67, str-69, str-7, str-71, str-73, str-74, str-76, str-77,
str-78, str-79, str-81, str-82, str-83, str-84, str-86, str-87, str-88, str-9, str-90, str-92, str-93, str-94, str-96, str-99, strd-1, strl-1, strm-1, strt-7, stt-3, subs-4, suca-1, sucg-1, such-1,
sucl-1, sucl-2, suco-1, suds-3, sue-1, suex-1, suex-2, suf-1, sul-1, sul-2, sul-3, sulp-1, sulp-2, sulp-3, sulp-4, sulp-5, sulp-6, sulp-7, sulp-8, sumv-1, sumv-2, sun-1, suox-1, sup-1, sup-10,
sup-17, sup-18, sup-26, sup-35, sup-46, supr-1, sups-1, sur-2, sur-6, sur-7, suro-1, sut-1, sut-2, sut-6, svct-1, svh-1, svh-11, swah-1, swan-1, swan-2, swd-2.2, swip-10, swm-1, swp-1, sws-1,
swsn-2.2, swsn-3, swsn-4, swsn-6, swsn-7, swsn-9, swt-1, swt-2, swt-3, swt-4, swt-5, swt-6, swt-7, syd-2, syd-9, sydn-1, syf-1, syf-2, syf-3, syg-2, sygl-1, sym-1, sym-2, sym-3, sym-4,
symk-1, syp-1, syp-2, syp-3, syp-5, syp-6, sys-1, sysm-1, syx-16, syx-17, syx-18, syx-2, syx-3, syx-4, syx-5, syx-6, syx-7, szy-2, szy-20, szy-4, szy-5, T01B10.5, T01B4.3, T01B7.13, T01B7.5,
T01C3.11, T01C3.2, T01C3.3, T01C4.8, T01C8.2, T01D1.3, T01D1.4, T01D1.5, T01D1.7, T01D1.8, T01D3.3, T01D3.6, T01G1.4, T01G5.6, T01G5.7, T01G6.10, T01H3.2, T01H3.3, T01H3.5, T02B11.6, T02B11.8, T02B11.9, T02C1.1, T02C1.2, T02C5.1,
T02D1.4, T02D1.8, T02E1.2, T02E1.6, T02E1.7, T02E9.5, T02E9.6, T02G5.11, T02G5.14, T02G5.15, T02G5.4, T02G5.7, T02G6.1, T02G6.11, T02G6.2, T02G6.3, T02G6.5, T02H6.1, T02H6.10, T02H6.11, T02H6.3, T02H6.4, T02H6.5, T02H6.6, T02H6.7,
T02H6.8, T03D3.5, T03D8.6, T03E6.2, T03E6.8, T03E6.9, T03F1.11, T03F1.12, T03F6.3, T03F6.4, T03F6.6, T03F6.7, T03F6.9, T03F7.5, T03F7.6, T03F7.7, T03G11.10, T03G11.9, T03G6.1, T03G6.3, T04A11.2, T04A11.5, T04A6.1, T04A6.2, T04A8.13,
T04A8.7, T04A8.8, T04B2.3, T04B2.8, T04B8.1, T04B8.2, T04B8.5, T04C12.1, T04C12.11, T04C12.7, T04C12.9, T04C9.1, T04D3.1, T04D3.5, T04D3.8, T04F3.1, T04F3.3, T04F3.4, T04F3.5, T04F8.2, T04F8.7, T04F8.9, T04G9.4, T04G9.6, T04G9.7,
T04H1.5, T05A1.5, T05A10.6, T05A12.3, T05A12.4, T05A12.6, T05A7.1, T05A7.11, T05A7.3, T05A7.6, T05A7.7, T05A8.1, T05A8.2, T05A8.6, T05A8.8, T05B11.7, T05B4.12, T05B4.8, T05B4.9, T05B9.1, T05B9.2, T05C1.2, T05C1.3, T05C1.5, T05C12.1,
T05C12.11, T05C12.15, T05C12.4, T05C12.8, T05C12.9, T05C3.6, T05D4.2, T05D4.5, T05E12.3, T05E12.6, T05E12.8, T05E12.9, T05E7.1, T05E7.4, T05F1.11, T05F1.13, T05F1.15, T05F1.2, T05F1.4, T05F1.5, T05F1.7, T05F1.8, T05F1.9, T05G5.1, T05G5.4,
T05H10.1, T05H10.4, T05H10.8, T05H4.11, T05H4.15, T05H4.4, T06A10.106, T06A10.2, T06C10.3, T06C12.11, T06C12.12, T06C12.14, T06D10.3, T06D4.2, T06D4.6, T06D8.2, T06D8.9, T06E4.5, T06E4.7, T06E6.1, T06E6.10, T06E6.15, T06E8.2, T06F4.3, T06G6.3,
T06G6.4, T06G6.5, T06G6.8, T06H11.5, T07A5.1, T07A5.7, T07A9.12, T07A9.15, T07C12.10, T07C4.12, T07C4.3, T07D1.5, T07D10.1, T07D10.3, T07D3.2, T07D3.3, T07D3.4, T07D4.2, T07D4.5, T07E3.2, T07E3.3, T07F10.3, T07F10.5, T07F12.4, T07F8.1,
T07F8.4, T07G12.2, T07G12.8, T07H3.10, T07H3.7, T07H3.8, T07H6.4, T08A9.13, T08B1.1, T08B1.4, T08B2.11, T08B2.12, T08B2.15, T08B2.4, T08B6.1, T08B6.4, T08B6.9, T08D10.3, T08D10.4, T08D10.5, T08D2.4, T08D2.5, T08D2.6, T08E11.1, T08E11.8,
T08G11.2, T08G2.2, T08G3.11, T08G3.13, T08G3.6, T08G5.1, T08G5.15, T08G5.2, T08G5.3, T08G5.7, T08G5.8, T08H10.3, T09A12.1, T09A5.14, T09A5.15, T09A5.4, T09A5.5, T09B4.2, T09B4.3, T09B4.5, T09B4.7, T09B9.1, T09B9.3, T09B9.5, T09D3.3,
T09D3.8, T09D3.9, T09E11.10, T09E11.12, T09E11.3, T09E11.6, T09E8.4, T09F3.2, T09F3.4, T09F3.5, T09F5.1, T09F5.10, T09F5.12, T09F5.2, T10B10.8, T10B10.9, T10B11.4, T10B11.5, T10B11.6, T10B11.8, T10B5.10, T10B5.2, T10B5.3, T10B5.7, T10B5.8,
T10B9.14, T10C6.10, T10C6.15, T10C6.16, T10C6.6, T10C6.7, T10D4.1, T10D4.14, T10D4.15, T10D4.6, T10D4.7, T10E9.1, T10E9.2, T10E9.4, T10E9.5, T10E9.8, T10F2.2, T10F2.5, T10G3.2, T10G3.3, T10G3.4, T10G3.8, T10H10.2, T10H4.13, T10H4.4,
T10H9.1, T10H9.8, T11B7.1, T11B7.2, T11B7.5, T11F8.1, T11F8.2, T11F8.4, T11F9.1, T11F9.10, T11F9.13, T11F9.21, T11F9.22, T11F9.7, T11G6.2, T11G6.4, T11G6.5, T11G6.7, T12A2.3, T12A2.5, T12A7.2, T12A7.7, T12B3.2, T12B3.3, T12C9.7,
T12D8.10, T12E12.6, T12F5.2, T12G3.2, T12G3.4, T12G3.6, T13A10.1, T13B5.9, T13C2.7, T13C5.10, T13C5.2, T13C5.3, T13C5.6, T13C5.7, T13F2.2, T13F2.4, T13F2.6, T13F3.4, T13F3.6, T13F3.8, T13F3.9, T13G4.1, T13G4.4, T13G4.5, T13H5.1,
T13H5.8, T14A8.2, T14B4.1, T14B4.3, T14B4.5, T14B4.8, T14B4.9, T14E8.2, T14F9.2, T14G10.8, T14G11.1, T14G12.11, T14G8.2, T14G8.3, T14G8.4, T15B12.1, T15B12.2, T15B7.1, T15B7.10, T15B7.15, T15B7.8, T15D6.1, T15D6.5, T15D6.9, T15H9.4,
T15H9.5, T16A1.5, T16A9.3, T16A9.5, T16D1.1, T16G1.13, T16G1.18, T16G1.2, T16G1.3, T16G1.4, T16G1.5, T16G1.6, T16G1.9, T16G12.10, T16G12.4, T16G12.6, T16G12.7, T16G12.8, T16G12.9, T16H12.1, T16H12.2, T16H12.3, T16H12.9, T17H7.7, T18D3.5,
T18D3.6, T19A6.1, T19A6.4, T19B10.12, T19B10.5, T19B4.5, T19C3.2, T19C3.4, T19C3.5, T19C3.6, T19C4.1, T19C4.24, T19C9.10, T19C9.8, T19D12.10, T19D12.2, T19D12.3, T19D12.5, T19D12.6, T19D12.9, T19D2.3, T19D7.5, T19E7.6, T19H12.12, T19H12.2,
T19H12.3, T19H12.6, T19H5.7, T20B12.3, T20B12.4, T20B12.5, T20B12.7, T20B3.1, T20B6.1, T20B6.2, T20D3.11, T20D3.6, T20D4.10, T20D4.11, T20D4.12, T20D4.13, T20D4.15, T20D4.17, T20D4.19, T20D4.20, T20D4.3, T20D4.4, T20D4.7, T20D4.8, T20D4.9,
T20F10.2, T20F10.5, T20F5.4, T20F5.6, T20F5.7, T20F7.1, T20F7.3, T20F7.5, T20G5.8, T20G5.9, T20H12.1, T20H9.6, T21B10.3, T21B10.4, T21B4.15, T21B6.3, T21C12.8, T21C9.11, T21C9.13, T21C9.6, T21C9.9, T21D12.12, T21D9.2, T21E12.5, T21E3.2,
T21E8.6, T21G5.1, T21G5.2, T21H3.1, T21H3.5, T21H8.5, T22A3.6, T22B11.3, T22B2.1, T22B2.3, T22B3.3, T22B7.4, T22B7.7, T22B7.8, T22C1.1, T22C1.11, T22C1.12, T22C1.5, T22C1.6, T22C1.8, T22C1.9, T22C8.1, T22C8.3, T22C8.4, T22C8.6,
T22D1.17, T22D1.18, T22D1.2, T22D1.3, T22D1.5, T22D1.6, T22D1.8, T22E5.6, T22E5.7, T22F3.10, T22F3.11, T22F3.12, T22F3.2, T22F3.7, T22F3.8, T22F7.1, T22F7.3, T22F7.4, T22F7.5, T22G5.1, T22G5.3, T22H2.4, T23B12.5, T23B12.6, T23B3.1,
T23B3.5, T23B3.6, T23B5.3, T23B5.4, T23B7.2, T23D5.3, T23D8.3, T23E1.1, T23E1.2, T23E1.3, T23E7.2, T23F1.3, T23F11.4, T23F2.2, T23F2.3, T23F2.4, T23F2.5, T23F4.1, T23F4.2, T23F4.5, T23F6.2, T23F6.3, T23G11.1, T23G11.10, T23G11.11,
T23G11.4, T23G11.7, T23G4.127, T23G5.2, T23G5.3, T23G7.2, T23G7.3, T23H2.3, T24A6.1, T24A6.16, T24A6.17, T24A6.2, T24A6.7, T24B8.7, T24C12.1, T24C12.3, T24C12.4, T24C2.3, T24C2.5, T24C4.2, T24C4.3, T24C4.5, T24D1.2, T24D1.3, T24D5.3,
T24D5.4, T24D5.5, T24D8.6, T24E12.1, T24E12.10, T24E12.11, T24E12.12, T24E12.13, T24E12.2, T24E12.3, T24F1.4, T24G10.2, T24H10.1, T24H10.4, T24H10.5, T24H7.2, T24H7.8, T25B2.1, T25B2.3, T25B2.4, T25B6.1, T25B6.3, T25B6.4, T25B6.5, T25B9.1,
T25B9.11, T25B9.12, T25B9.2, T25B9.3, T25B9.4, T25B9.5, T25B9.6, T25B9.8, T25D1.1, T25D1.2, T25D1.3, T25D10.1, T25D10.4, T25D3.3, T25D3.4, T25E12.14, T25E12.16, T25E4.2, T25F10.1, T25F10.3, T25F10.4, T25G12.1, T25G12.11, T25G12.13, T25G12.2,
T25G12.3, T25G12.6, T25G3.1, T25G3.3, T26A5.6, T26A8.4, T26C11.2, T26C11.3, T26C11.4, T26C11.8, T26C11.9, T26C12.1, T26C12.2, T26C12.3, T26C5.3, T26C5.4, T26E3.10, T26E3.5, T26E3.6, T26E3.7, T26E3.8, T26E4.10, T26E4.18, T26E4.2, T26E4.3,
T26E4.4, T26E4.7, T26E4.9, T26F2.1, T26G10.1, T26G10.4, T26G10.8, T26G10.9, T26H5.10, T26H5.11, T26H5.4, T26H5.8, T26H5.9, T26H8.4, T26H8.5, T27A1.2, T27A1.3, T27A10.2, T27A10.5, T27A3.5, T27A3.8, T27A8.2, T27A8.3, T27A8.4, T27A8.7,
T27C10.8, T27C5.12, T27D12.6, T27E4.5, T27E7.1, T27E7.3, T27E7.4, T27E7.9, T27E9.2, T27F6.1, T27F6.10, T27F6.7, T28A11.13, T28A11.16, T28A11.17, T28A11.18, T28A11.2, T28A11.22, T28A11.4, T28A11.5, T28A8.2, T28A8.3, T28A8.4, T28A8.5, T28A8.6,
T28A8.8, T28B11.1, T28B4.2, T28B8.3, T28B8.4, T28C12.1, T28C12.2, T28C12.5, T28C12.6, T28C6.10, T28C6.11, T28C6.3, T28C6.5, T28C6.7, T28D9.1, T28D9.11, T28D9.12, T28D9.4, T28F12.1, T28F2.1, T28F2.2, T28F3.5, T28F3.8, T28F3.9, T28F4.3,
T28F4.4, T28F4.6, T28H10.1, T28H10.2, T28H11.8, taap-1, tab-1, tac-1, taco-1, tads-1, taf-1, taf-10, taf-11.1, taf-11.2, taf-12, taf-13, taf-3, taf-5, taf-6.1, taf-6.2, taf-7.1, taf-7.2, taf-8, taf-9, tag-10,
tag-115, tag-120, tag-123, tag-124, tag-131, tag-138, tag-151, tag-164, tag-18, tag-191, tag-196, tag-209, tag-229, tag-234, tag-243, tag-244, tag-250, tag-266, tag-267, tag-272, tag-273, tag-275, tag-276, tag-278, tag-280,
tag-281, tag-290, tag-293, tag-296, tag-307, tag-314, tag-321, tag-322, tag-325, tag-329, tag-335, tag-340, tag-342, tag-343, tag-344, tag-353, tag-4, tag-51, tag-65, tag-68, tag-72, tag-77, tag-89, tag-96, tag-97,
tald-1, talp-3, tam-1, tank-1, tap-1, tars-1, tasp-1, tass-1, tat-1, tat-2, tat-3, tat-4, tat-5, tat-6, tax-2, tax-4, tax-6, tba-4, tba-5, tba-6, tba-7, tba-8, tba-9, tbb-1, tbb-2,
tbb-4, tbb-6, tbc-1, tbc-10, tbc-11, tbc-12, tbc-13, tbc-14, tbc-16, tbc-17, tbc-18, tbc-19, tbc-2, tbc-20, tbc-6, tbc-8, tbc-9, tbca-1, tbcb-1, tbcc-1, tbce-1, tbck-1, tbg-1, tbh-1, tbp-1,
tbx-30, tbx-31, tbx-32, tbx-33, tbx-35, tbx-36, tbx-37, tbx-39, tbx-41, tbx-42, tbx-43, tbx-8, tbx-9, tcab-1, tcc-1, tceb-3, tcer-1, tct-1, tctn-1, tdc-1, tdpo-1, tdpt-1, tdrd-3, tebp-1, tebp-2,
teg-1, teg-4, tent-5, tep-1, tes-1, test-1, tex-2, tfbm-1, tftc-1, tftc-3, tftc-5, tgs-1, tgt-1, tgt-2, thk-1, thn-1, thn-3, thn-5, thn-6, thoc-1, thoc-2, thoc-3, thoc-5, thum-1, thum-3,
tiam-1, tiar-1, tiar-2, tif-1A, tig-2, tim-1, timm-17B.1, timm-17B.2, timm-23, tin-10, tin-13, tin-44, tin-9.1, tipn-1, tir-1, tkr-1, tkr-2, tkt-1, tlf-1, tli-1, tlk-1, tln-1, tmbi-4, tmc-1, tmc-2,
tmd-2, tmed-1, tmed-10, tmed-13, tmed-3, tmem-120, tmem-131, tmem-132, tmem-135, tmem-145, tmem-17, tmem-184, tmem-189, tmem-208, tmem-218, tmem-231, tmem-24, tmem-258, tni-1, tni-3, tni-4, tns-1, tnsl-1, tnt-2, tnt-3,
toc-1, toca-1, toe-1, toe-2, toe-4, tofu-1, tofu-4, tofu-5, tofu-7, toh-1, tol-1, tom-1, tomm-20, tomm-40, tomm-7, tomm-70, top-1, top-2, top-3A, top-3B, tor-1, tos-1, tost-1, tpan-1, tph-1,
tpi-1, tpk-1, tpp-2, tppp-1, tpra-1, tps-1, tps-2, tpst-1, tpst-2, tpxl-1, tra-1, tra-3, tra-4, trak-1, tram-1, trap-1, trap-2, trap-3, trap-4, trcs-1, trd-1, tre-1, tre-2, tre-3, tre-5,
tres-1, trf-1, trf-2, trh-1, trhr-1, tric-1B.1, tric-1B.2, trim-21, trip-4, trk-1, trm-1, trm-2A, trm-61A, trmt-10A, trmt-10C.1, trmt-10C.2, trmt-6, trp-2, trp-4, trpa-1, trpl-2, trpl-3, trpl-4, trpp-1, trpp-10,
trpp-11, trpp-12, trpp-3, trpp-4, trpp-5, trpp-6, trpp-8, trpp-9, trr-1, trt-1, trx-1, trx-2, trx-3, trx-4, trx-5, trxr-2, try-1, try-10, try-11, try-12, try-13, try-14, try-15, try-16, try-3,
try-4, try-5, try-6, try-8, try-9, tsct-1, tsct-2, tsen-2, tsen-34, tsen-54, tsfm-1, tsg-101, tsp-1, tsp-10, tsp-11, tsp-12, tsp-13, tsp-14, tsp-15, tsp-17, tsp-18, tsp-19, tsp-20, tsp-21, tsp-3,
tsp-4, tsp-5, tsp-7, tsp-9, tspo-1, tsr-2, ttb-1, ttbk-2.1, ttbk-2.2, ttbk-3, ttbk-4, ttbk-5, ttbk-7, ttbk-8.1, ttbk-8.2, ttc-1, ttc-17, ttc-36, ttc-37, ttc-39B, ttc-4, ttc-7, tth-1, ttll-11, ttll-12,
ttll-15, ttll-4, ttll-5, ttm-1, ttm-2, ttm-5, ttn-1, ttr-1, ttr-10, ttr-11, ttr-12, ttr-13, ttr-14, ttr-15, ttr-16, ttr-17, ttr-18, ttr-2, ttr-20, ttr-21, ttr-22, ttr-23, ttr-24, ttr-27, ttr-3,
ttr-30, ttr-31, ttr-32, ttr-33, ttr-34, ttr-35, ttr-36, ttr-37, ttr-38, ttr-4, ttr-40, ttr-42, ttr-43, ttr-44, ttr-45, ttr-46, ttr-47, ttr-48, ttr-49, ttr-5, ttr-52, ttr-53, ttr-55, ttr-56, ttr-57,
ttr-58, ttr-59, ttr-7, ttr-8, ttr-9, ttx-1, ttx-3, ttx-7, ttyh-1, tub-2, tufm-1, tufm-2, tut-1, tut-2, twf-2, twk-12, twk-13, twk-14, twk-17, twk-2, twk-20, twk-21, twk-22, twk-23, twk-25,
twk-26, twk-28, twk-29, twk-3, twk-30, twk-33, twk-34, twk-35, twk-36, twk-37, twk-39, twk-4, twk-42, twk-43, twk-44, twk-45, twk-46, twk-47, twk-49, twk-5, twk-6, twk-7, twk-8, twk-9, twnk-1,
txbp-3, txdc-12.1, txdc-12.2, txdc-15, txdc-17, txdc-9, txl-1, txt-1, txt-10, txt-11, txt-12, txt-14, txt-17, txt-18, txt-19, txt-2, txt-4, txt-5, txt-6, txt-7, txt-9, tyms-1, tyr-1, tyr-2, tyr-3,
tyr-4, tyr-5, tyr-6, tyra-3, uad-2, uaf-2, uba-1, uba-5, ubc-1, ubc-12, ubc-14, ubc-16, ubc-17, ubc-18, ubc-20, ubc-23, ubc-24, ubc-26, ubc-7, ubc-9, ubh-1, ubh-3, ubh-4, ubl-5, ubq-1,
ubq-2, ubql-1, ubr-1, ubr-4, ubr-5, ubxn-1, ubxn-2, ubxn-3, ubxn-4, ubxn-5, ubxn-6, ucp-4, ucr-1, ucr-11, ucr-2.1, ucr-2.2, ucr-2.3, uda-1, uev-3, ufbp-1, ufc-1, ufd-1, ufd-2, ufd-3, ufl-1,
ufm-1, uggt-1, uggt-2, ugt-1, ugt-10, ugt-11, ugt-12, ugt-13, ugt-14, ugt-15, ugt-17, ugt-18, ugt-19, ugt-2, ugt-20, ugt-21, ugt-23, ugt-24, ugt-25, ugt-26, ugt-27, ugt-28, ugt-29, ugt-3, ugt-30
